Organism: Danio rerio
Source: Alliance of Genome Resources disease annotations
Evidence codes: IEA electronic annotation

Associated genes (1):
- pth1r (parathyroid hormone 1 receptor): implicated via orthology, IEA based on PTH1R (Hsa)

Disease: Jansen's metaphyseal chondrodysplasia
A metaphyseal dysplasia that has material basis in mutation in PTH receptor which results in short-limbed dwarfism.
Identifier: DOID:0080020
Synonyms: Jansen disease; Jansen metaphyseal chondrodysplasia; Jansen metaphyseal dysostosis; Jansen type metaphyseal chondrodysplasia; metaphyseal chondrodysplasia Murk Jansen type
Parent terms: is a autosomal dominant disease; is a metaphyseal dysplasia
